Organism: Caenorhabditis elegans
Source: Alliance of Genome Resources curated wild-type expression

Genes expressed here (2):
- pag-3 (Zinc finger protein GFI1 homolog pag-3): (Nematoda Life Stage, immunohistochemistry) PMID:11923211
- mab-5 (Homeobox protein mab-5): (Nematoda Life Stage, immunohistochemistry) PMID:8103754

Structure: P10.aa
post-embryonic cell of pedigree P10.aa
Identifier: WBbt:0007211
Parent terms: is a post-embryonic cell
